KLF11 (KLF transcription factor 11)
Homo sapiens, ChEA3 tissue library, all tissues

Content: genes co-expressed with the factor in samples of this tissue

Co-expressed genes (300):
NLRP9, OOEP, TUBB8P7, REC114, WEE2, GPHA2, KPNA7, BCL2L10, ACTL8, GDF9, DAZL, ACCSL, EZHIP, EBLN1, TENT4A, NLRP4, RP3-454G6.2, BOD1, TUBB8, FAM220A, DPPA5, DPPA3, GTF2A1L, TRIM77, ZNF840P,
CNBD1, TUBB7P, CCNB3, HSF2BP, OR8G5, C11orf40, RP1-253B10.1, SOHLH2, NLRP13, CFAP58, BTG4, TUBBP5, TUBB8P4, DMRTB1, FIGLA, NLRP11, MICAL2, TUBB8B, DDX4, ZAR1, TECTA, KLF4, OOSP2, DPPA3P2, PABPN1L,
DCAF4L2, RBM46, OOSP1, ZAR1L, HENMT1, HDGFL1, RNF38, TDRD10, ADAD1, H1-8, PROSER1, PTTG1, TPRXL, ABCC6P1, SAXO1, UBE2Q2, PAIP1, BACH1, SPDYC, KDM1B, ZP4, SH2D4A, MKRN6P, NCAPD2P1, MAEL,
SLC6A5, RNF17, ZC2HC1B, USP2, YPEL2, DEPDC7, ARMC2, USH2A, CH507-42P11.2, YPEL5, CSRNP1, MTMR3, TCL1A, RGS2, KHDC3L, GEMIN5, PCP4L1, BMP6, PHF13, PDE8B, TUBB8P9, TNFSF12-TNFSF13, UBE2U, H1-1, SIN3A,
SOX30, NAA11, IRS2, NLRP5, SLC66A3, ZP2, PKD1L3, FAM228A, SUPT20HL2, DCDC2, DNMT1, TUBB8P10, STX11, EIF4E1B, ARB2BP, B3GNT2, FOSL2, MAGEB16, PADI6, STAG3, VN1R87P, RMC1, TDRD9, GCH1, GABRR3,
GPR39, NANOS1, PARP16, PTPN12, CCDC6, C5orf47, CDK7, PABIR1, PLEKHB2, KDM3A, FAM13A, ZIM2, MAFB, HNRNPA1P8, BRDT, SLC7A7, MAFG, MSRA, DDX43, UNC13C, KCNV2, TUBB8P6, SMKR1, ZSWIM3, SUSD6,
BMP15, ZDHHC23, IQUB, NFIL3, AURKC, SYCP2, SLC38A8, ATXN1L, IPO8, RP3-468K18.7, MYLIP, AC226119.4, RP11-529J17.3, RIIAD1, TOPAZ1, PNLDC1, CIMAP1D, OTUD1, CTD-2200P10.1, GYG1, ANKRD26P1, CCNY, ZP3, MCL1, MPEG1,
CLOCK, SCG5, FAM162B, GAB2, JMY, PER1, VAMP3, TET3, HERC6, FCN1, ZNF155, ZP1, RELT, RAB20, ABHD13, PLBD1, ADA2, CLK3P2, SKOR1, TIPARP, GNA13, PDE6C, STIMATE, ACVR1B, RP5-1147A1.1,
ZNF215, DND1, AKIRIN2, ASS1P11, TGM7, TP53TG3B, OTX2, TTR, DUSP22, EMILIN2, GCG, PPTC7, PHEX, CCM2L, NFKBIZ, VWA2, DLGAP5, NLRP3, MEF2D, PER3, TRIM42, MAP2K1, RANBP9, AC010091.1, TUBB8P8,
DEUP1, AC136612.1, ASTL, KDM7A, POLB, ENPP4, MFAP3L, STK24, LUZP4, CNOT11, TAMALIN, ZBTB21, PLEKHF2, GNAT2, RP11-723O4.6, COX4I2, AKTIP, ALG1L15P, RAI2, PDPN, EXOC3L1, MEI4, NLRP2, PATL2, TDRD1,
PRDM10, RCOR1, EIF1, YTHDF1, C22orf42, KBTBD2, SESTD1, OTUD4, CTSS, SLC49A4, ANO6, SNX18, SSMEM1, TAB2, PCNA, NR4A2, GNA14, TMEM127, ZDHHC7, PARL, C10orf120, SIAH1, POLR2M, YY1AP1, NPM2,
CFAP96, ALOXE3, DCDC2C, RNF138, AOAH, ABCB4, IRF2BP2, MYO1H, TLE6, HORMAD1, ETNK2, FCGR2C, RNF114, HECA, CPEB2, WWP1P1, ZNF654, RNPEP, YBX2, LYZ, PPRC1, FBXW12, ELL, CD302, HEATR5B
